CSNK1G2-AS1 (Homo sapiens): relations recorded in MSigDB transcription factor motif sets

CSNK1G2-AS1 has its expression controlled by ATF3.